GO term: opioid peptide activity
Species: Homo sapiens
Database: Gene Ontology annotations
Description: Naturally occurring peptide that is an opioid (any non-alkaloid having an opiate-like effect that can be reversed by naloxone or other recognized morphine antagonist). These include Leu- and Met-enkephalin, dynorphin and neoendorphin, alpha, beta, gamma and delta endorphins formed from beta-lipotropin, various pronase-resistant peptides such as beta casamorphin, and other peptides whose opiate-like action seems to be indirect.
Identifier: GO:0001515
Parent terms: is a receptor ligand activity
Aspect: molecular function
Evidence codes: IBA biological aspect of ancestor; IEA electronic annotation; ISS sequence or structural similarity

Genes annotated directly (4):
- CDC42EP2 (CDC42 effector protein 2): enables, IEA
- PDYN (prodynorphin): enables, IBA
- PENK (proenkephalin): enables, ISS; IBA
- PNOC (prepronociceptin): enables, IBA
